Gene list: Microaneurysm
Species: Homo sapiens
Database: Harmonizome dataset DisGeNET Gene-Disease Associations
Link: https://www.disgenet.org/browser/0/1/0/C0333101
Set type: disease
Association: gene-disease associations curated from genetic association studies
Measurement: genetic association by data aggregation from genome-wide association and other genetic association studies

Genes (9):
- ANGPTL2 (angiopoietin like 2)
- APP (amyloid beta precursor protein)
- LOXL2 (lysyl oxidase like 2)
- LOXL4 (lysyl oxidase like 4)
- MMP9 (matrix metallopeptidase 9)
- PDGFC (platelet derived growth factor C)
- PLXNA2 (plexin A2)
- SERPINE1 (serpin family E member 1)
- VEGFA (vascular endothelial growth factor A)
